Kidins220
Mus musculus, miEAA, NPInter mature

microRNAs (4):
mmu-miR-760-3p, mmu-miR-3072-3p, mmu-miR-324-3p, mmu-miR-18a-3p
